# interphase microtubules present in increased numbers

Organism: Schizosaccharomyces pombe
Source: PomBase single-locus phenotype annotations

A physical cellular phenotype observed in the vegetative growth phase of the life cycle in which cells contain more cytoplasmic microtubules than normal during interphase of the mitotic cell cycle.

Genes whose perturbation gives this phenotype (1):
- int6 (translation initiation factor): int6delta (deletion, microscopy) PMID:11121040

Identifier: FYPO:0004704
Synonyms: cytoplasmic microtubules present in greater numbers; cytoplasmic microtubules present in increased numbers during mitotic interphase; increased level of interphase MTs; interphase cytoplasmic microtubules present in increased numbers; interphase microtubules present in increased numbers during vegetative growth
Parent terms: is a abnormal microtubule cytoskeleton
